Organism: Homo sapiens
Source: Harmonizome dataset GO Biological Process Annotations 2023
Set type: biological process
Association: gene-biological process associations from curated gene annotations
Measurement: association by literature curation

Genes (38):
ROCK1, NOTCH1, HJURP, TRAF2, HCFC1, ANKRA2, APOE, NF2, PTPN11, VPS11, MSN, PINK1, BBS10, DAB2IP, FAM110C, GFAP, METTL18, TJP1, INSM1, CCL19, NCLN, RAP1B, RAPGEF2, ROCK2, IRGM,
HSP90AA1, CD36, EZR, TIE1, RAPGEF1, AGT, LATS1, RDX, RAP1A, BAG5, SNCAIP, NRG1, HSPA8

Set: regulation of cellular component biogenesis
Any process that modulates the frequency, rate or extent of cellular component biogenesis, a process that results in the biosynthesis of constituent macromolecules, assembly, and arrangement of constituent parts of a cellular component. (Gene Ontology, GO_0044087)
Link: http://amigo.geneontology.org/amigo/term/GO_0044087
